Organism: Homo sapiens
Source: Harmonizome dataset GAD Gene-Disease Associations
Set type: disease
Association: gene-disease associations curated from genetic association studies
Measurement: genetic association by data aggregation from genome-wide association and other genetic association studies

Genes (10):
ACE, AKR1B1, APOE, LIPC, LPL, MTHFR, NOS3, PCSK1, PPARG, SELP

Gene set: diabetes complications;
